# vascular endothelial growth factor receptor signaling pathway (GO:0048010)

Organism: Homo sapiens
Source: miEAA, GO Annotations indirect mature

microRNAs (460):
hsa-let-7a-2-3p, hsa-let-7a-5p, hsa-let-7b-5p, hsa-let-7c-5p, hsa-let-7e-5p, hsa-let-7g-3p, hsa-miR-1-3p, hsa-miR-1-5p, hsa-miR-100-5p, hsa-miR-101-3p, hsa-miR-101-5p, hsa-miR-105-5p, hsa-miR-106a-5p, hsa-miR-106b-5p, hsa-miR-107, hsa-miR-10a-5p, hsa-miR-10b-5p, hsa-miR-1183, hsa-miR-1207-5p, hsa-miR-1208, hsa-miR-122-5p, hsa-miR-1227-3p, hsa-miR-1229-3p, hsa-miR-1231, hsa-miR-1233-5p,
hsa-miR-1234-3p, hsa-miR-1236-3p, hsa-miR-124-3p, hsa-miR-1250-3p, hsa-miR-1252-3p, hsa-miR-1253, hsa-miR-125a-3p, hsa-miR-125a-5p, hsa-miR-125b-5p, hsa-miR-126-3p, hsa-miR-126-5p, hsa-miR-1267, hsa-miR-1277-5p, hsa-miR-128-3p, hsa-miR-1285-3p, hsa-miR-1287-3p, hsa-miR-129-1-3p, hsa-miR-129-2-3p, hsa-miR-129-5p, hsa-miR-1293, hsa-miR-1301-5p, hsa-miR-130b-5p, hsa-miR-133a-3p, hsa-miR-134-5p, hsa-miR-135a-5p,
hsa-miR-137-3p, hsa-miR-138-5p, hsa-miR-139-3p, hsa-miR-140-5p, hsa-miR-141-3p, hsa-miR-141-5p, hsa-miR-145-5p, hsa-miR-147a, hsa-miR-148a-3p, hsa-miR-150-5p, hsa-miR-152-3p, hsa-miR-153-5p, hsa-miR-155-5p, hsa-miR-15a-5p, hsa-miR-15b-5p, hsa-miR-16-1-3p, hsa-miR-16-5p, hsa-miR-17-3p, hsa-miR-17-5p, hsa-miR-181a-2-3p, hsa-miR-181a-5p, hsa-miR-185-5p, hsa-miR-186-3p, hsa-miR-186-5p, hsa-miR-1909-3p,
hsa-miR-193a-3p, hsa-miR-193b-3p, hsa-miR-195-5p, hsa-miR-196a-3p, hsa-miR-197-3p, hsa-miR-199a-3p, hsa-miR-199a-5p, hsa-miR-19a-3p, hsa-miR-19b-1-5p, hsa-miR-19b-3p, hsa-miR-200a-3p, hsa-miR-200b-3p, hsa-miR-200c-3p, hsa-miR-203a-3p, hsa-miR-205-3p, hsa-miR-205-5p, hsa-miR-206, hsa-miR-20a-5p, hsa-miR-20b-5p, hsa-miR-21-5p, hsa-miR-211-3p, hsa-miR-214-3p, hsa-miR-215-3p, hsa-miR-218-5p, hsa-miR-219b-3p,
hsa-miR-224-3p, hsa-miR-224-5p, hsa-miR-2276-5p, hsa-miR-23b-3p, hsa-miR-24-3p, hsa-miR-2682-3p, hsa-miR-26a-5p, hsa-miR-26b-5p, hsa-miR-27a-3p, hsa-miR-27b-3p, hsa-miR-296-5p, hsa-miR-297, hsa-miR-298, hsa-miR-299-3p, hsa-miR-29a-3p, hsa-miR-29b-3p, hsa-miR-29c-3p, hsa-miR-302a-3p, hsa-miR-302b-3p, hsa-miR-302c-3p, hsa-miR-302d-3p, hsa-miR-302e, hsa-miR-302f, hsa-miR-3064-3p, hsa-miR-31-5p,
hsa-miR-3120-3p, hsa-miR-3126-5p, hsa-miR-3128, hsa-miR-3133, hsa-miR-3137, hsa-miR-3148, hsa-miR-3149, hsa-miR-3152-5p, hsa-miR-3160-3p, hsa-miR-3163, hsa-miR-3164, hsa-miR-3185, hsa-miR-3187-5p, hsa-miR-3192-5p, hsa-miR-3196, hsa-miR-3200-5p, hsa-miR-320a-3p, hsa-miR-324-5p, hsa-miR-329-3p, hsa-miR-330-3p, hsa-miR-331-3p, hsa-miR-335-3p, hsa-miR-335-5p, hsa-miR-338-3p, hsa-miR-338-5p,
hsa-miR-339-5p, hsa-miR-33a-5p, hsa-miR-33b-3p, hsa-miR-33b-5p, hsa-miR-345-3p, hsa-miR-34a-5p, hsa-miR-34b-3p, hsa-miR-34c-3p, hsa-miR-34c-5p, hsa-miR-361-5p, hsa-miR-3619-5p, hsa-miR-362-3p, hsa-miR-363-5p, hsa-miR-3646, hsa-miR-3654, hsa-miR-3662, hsa-miR-3665, hsa-miR-3667-3p, hsa-miR-367-5p, hsa-miR-3672, hsa-miR-3680-5p, hsa-miR-369-3p, hsa-miR-3690, hsa-miR-371a-3p, hsa-miR-371b-3p,
hsa-miR-372-3p, hsa-miR-373-3p, hsa-miR-374a-3p, hsa-miR-374a-5p, hsa-miR-374b-3p, hsa-miR-374b-5p, hsa-miR-375-3p, hsa-miR-378a-3p, hsa-miR-378b, hsa-miR-378c, hsa-miR-378d, hsa-miR-378e, hsa-miR-378f, hsa-miR-378h, hsa-miR-378i, hsa-miR-379-5p, hsa-miR-383-5p, hsa-miR-3924, hsa-miR-3925-3p, hsa-miR-3925-5p, hsa-miR-3941, hsa-miR-3978, hsa-miR-410-3p, hsa-miR-411-5p, hsa-miR-422a,
hsa-miR-423-3p, hsa-miR-424-5p, hsa-miR-4252, hsa-miR-4254, hsa-miR-4263, hsa-miR-4279, hsa-miR-4287, hsa-miR-4288, hsa-miR-429, hsa-miR-4292, hsa-miR-4294, hsa-miR-4300, hsa-miR-4307, hsa-miR-431-5p, hsa-miR-4311, hsa-miR-4421, hsa-miR-4423-5p, hsa-miR-4433b-5p, hsa-miR-4438, hsa-miR-4448, hsa-miR-4454, hsa-miR-4468, hsa-miR-4469, hsa-miR-4473, hsa-miR-4482-3p,
hsa-miR-4483, hsa-miR-4487, hsa-miR-4492, hsa-miR-4493, hsa-miR-4497, hsa-miR-4498, hsa-miR-4514, hsa-miR-451b, hsa-miR-4524a-3p, hsa-miR-4524a-5p, hsa-miR-4524b-3p, hsa-miR-4524b-5p, hsa-miR-455-5p, hsa-miR-4645-5p, hsa-miR-4646-3p, hsa-miR-4651, hsa-miR-4668-5p, hsa-miR-4671-3p, hsa-miR-4673, hsa-miR-4678, hsa-miR-4680-5p, hsa-miR-4684-5p, hsa-miR-4685-3p, hsa-miR-4687-5p, hsa-miR-4692,
hsa-miR-4694-3p, hsa-miR-4698, hsa-miR-4712-3p, hsa-miR-4715-3p, hsa-miR-4719, hsa-miR-4720-5p, hsa-miR-4735-5p, hsa-miR-4736, hsa-miR-4753-3p, hsa-miR-4753-5p, hsa-miR-4762-5p, hsa-miR-4763-3p, hsa-miR-4766-5p, hsa-miR-4773, hsa-miR-4774-3p, hsa-miR-4775, hsa-miR-4786-5p, hsa-miR-4789-3p, hsa-miR-4789-5p, hsa-miR-4793-3p, hsa-miR-4799-3p, hsa-miR-4799-5p, hsa-miR-483-3p, hsa-miR-483-5p, hsa-miR-495-3p,
hsa-miR-497-5p, hsa-miR-5001-5p, hsa-miR-500a-3p, hsa-miR-503-5p, hsa-miR-504-5p, hsa-miR-508-5p, hsa-miR-509-3p, hsa-miR-513b-5p, hsa-miR-515-3p, hsa-miR-515-5p, hsa-miR-516a-3p, hsa-miR-517a-3p, hsa-miR-517c-3p, hsa-miR-5189-3p, hsa-miR-5189-5p, hsa-miR-518a-5p, hsa-miR-5193, hsa-miR-519a-3p, hsa-miR-519b-3p, hsa-miR-519c-3p, hsa-miR-519e-3p, hsa-miR-519e-5p, hsa-miR-520a-3p, hsa-miR-520b-3p, hsa-miR-520c-3p,
hsa-miR-520d-3p, hsa-miR-520e-3p, hsa-miR-520f-5p, hsa-miR-520g-3p, hsa-miR-520h, hsa-miR-522-3p, hsa-miR-527, hsa-miR-543, hsa-miR-548aa, hsa-miR-548ap-3p, hsa-miR-548as-3p, hsa-miR-548at-3p, hsa-miR-548aw, hsa-miR-548ay-3p, hsa-miR-548c-3p, hsa-miR-548e-5p, hsa-miR-548m, hsa-miR-548t-3p, hsa-miR-558, hsa-miR-5580-3p, hsa-miR-5588-5p, hsa-miR-5591-5p, hsa-miR-567, hsa-miR-568, hsa-miR-5682,
hsa-miR-5688, hsa-miR-5692a, hsa-miR-5692b, hsa-miR-5692c, hsa-miR-5694, hsa-miR-5696, hsa-miR-5699-3p, hsa-miR-576-5p, hsa-miR-577, hsa-miR-579-3p, hsa-miR-580-3p, hsa-miR-580-5p, hsa-miR-582-5p, hsa-miR-584-5p, hsa-miR-585-5p, hsa-miR-590-3p, hsa-miR-593-3p, hsa-miR-595, hsa-miR-598-5p, hsa-miR-603, hsa-miR-608, hsa-miR-6081, hsa-miR-6090, hsa-miR-612, hsa-miR-6124,
hsa-miR-615-3p, hsa-miR-6165, hsa-miR-625-3p, hsa-miR-629-3p, hsa-miR-632, hsa-miR-636, hsa-miR-642a-5p, hsa-miR-643, hsa-miR-646, hsa-miR-648, hsa-miR-6501-3p, hsa-miR-6501-5p, hsa-miR-6502-3p, hsa-miR-6502-5p, hsa-miR-6512-3p, hsa-miR-6512-5p, hsa-miR-658, hsa-miR-660-3p, hsa-miR-661, hsa-miR-664b-3p, hsa-miR-668-3p, hsa-miR-670-5p, hsa-miR-6720-5p, hsa-miR-6722-3p, hsa-miR-6726-5p,
hsa-miR-6732-3p, hsa-miR-6734-3p, hsa-miR-6736-3p, hsa-miR-6740-3p, hsa-miR-6745, hsa-miR-6748-5p, hsa-miR-6756-5p, hsa-miR-6757-3p, hsa-miR-6759-3p, hsa-miR-6759-5p, hsa-miR-6760-3p, hsa-miR-6766-5p, hsa-miR-6768-5p, hsa-miR-6769a-5p, hsa-miR-6769b-5p, hsa-miR-6773-3p, hsa-miR-6778-5p, hsa-miR-6779-3p, hsa-miR-6781-3p, hsa-miR-6782-5p, hsa-miR-6791-5p, hsa-miR-6793-5p, hsa-miR-6808-5p, hsa-miR-6818-3p, hsa-miR-6820-3p,
hsa-miR-6820-5p, hsa-miR-6827-5p, hsa-miR-6831-3p, hsa-miR-6836-3p, hsa-miR-6837-3p, hsa-miR-6838-5p, hsa-miR-6840-3p, hsa-miR-6844, hsa-miR-6849-3p, hsa-miR-6860, hsa-miR-6864-3p, hsa-miR-6867-3p, hsa-miR-6868-5p, hsa-miR-6870-3p, hsa-miR-6871-3p, hsa-miR-6872-3p, hsa-miR-6873-5p, hsa-miR-6875-5p, hsa-miR-6890-3p, hsa-miR-6892-3p, hsa-miR-6893-5p, hsa-miR-6895-3p, hsa-miR-7-1-3p, hsa-miR-7-2-3p, hsa-miR-7-5p,
hsa-miR-7107-5p, hsa-miR-7113-3p, hsa-miR-7151-3p, hsa-miR-7159-3p, hsa-miR-718, hsa-miR-744-3p, hsa-miR-761, hsa-miR-762, hsa-miR-764, hsa-miR-766-3p, hsa-miR-7703, hsa-miR-7845-5p, hsa-miR-7846-3p, hsa-miR-7853-5p, hsa-miR-7976, hsa-miR-8055, hsa-miR-8063, hsa-miR-8064, hsa-miR-8084, hsa-miR-8485, hsa-miR-873-5p, hsa-miR-877-3p, hsa-miR-9-5p, hsa-miR-920, hsa-miR-922,
hsa-miR-93-3p, hsa-miR-93-5p, hsa-miR-935, hsa-miR-939-3p, hsa-miR-940, hsa-miR-942-3p, hsa-miR-942-5p, hsa-miR-944, hsa-miR-95-5p, hsa-miR-96-3p
